Transcription factor: HOXA6 (homeobox A6)
Species: Homo sapiens
Database: ChEA3 tissue library, liver
Content: genes co-expressed with the factor in samples of this tissue

Co-expressed genes (300):
HOXA7, HOXA9, SNAPC1, HOXA10, KIAA1549L, BLID, CDYL2, MICB, HOXA5, AC098826.5, CEP170, STX6, HOXD3, TMF1, LAMA4, BCR, HOXB7, H2BP1, LBX1, RIC1, CSNK1A1, CSNK1G1, TMEM231, HOXA11, ADAMTS18,
HOXB4, SMURF2, APLN, SNRK, MMRN1, HOXA4, AC093724.2, FOXD3, TRPC4, RP11-322E11.6, DCHS1, ZFP90, PPP1R2, RAX, TIE1, BEND3P3, CRIM1, TRIOBP, ULK4P3, LINC03124, MYLK4, H2BP2, SVIL2P, PARG, FGD5,
CENPN, BMS1, SUGT1P1, H3-7, TNFRSF10D, BEND3P1, AC092798.2, MYO5A, BRD3OS, R3HDM2P1, PRIM2, RP11-848P1.9, SMURF2P1, ULK4P2, ASB15, RP11-55J15.2, SLC9C2, AC092835.2, CD99P1, OR7E13P, CASP8AP2, RP11-458D21.5, CBR3, RPSAP41, VWF,
RP11-100G15.12, ZCCHC18, GPN1, HSD3BP5, RP11-464D20.2, RP11-346J10.2, RP11-307N16.6, FBXL13, RP11-330M2.4, CTTNBP2NL, AC130709.1, AC010642.2, FAR2, TSTD3P, MRPS31P4, DEFB109D, MGAT2, CSPG4P11, PARGP1, STRIP1, SCAMP1, RP11-266K4.1, PTCHD3P1, RP11-77K12.5, GLUD1P3,
AC243587.1, HMGN2P5, ROCK1, RP11-141C7.5, MIPEPP3, OR2C3, HAPSTR1, H3P4, RP11-264F23.1, DUXAP8, ANKRD7, GNRHR, KRT18P60, AC023908.1, DFFBP1, ZNF512, RP11-23J9.7, ULK4P1, RPS10P16, SPTLC1P1, RPL23AP53, VPS11, TCAF2P1, ETDB, ZNRF2P2,
RP11-27I1.4, AKAP12, RP11-274B21.13, C1QTNF9B, NALCN, RP11-96L14.7, ZNF705A, RP11-212P7.1, IDI2, TCTN2, HSPD1P16, RP11-727A23.8, DCP1A, ST3GAL1P1, FKBP4, GPR79P, HMGB3P20, RP5-1065J22.4, ATE1OSP, PFN1P6, AC213203.1, BMS1P4, PCBP2P1, RCN1, HOXD8,
LMAN1L, OFD1P6Y, AL365273.1, SLC6A21P, PTMAP4, RIOX1, ENPP7P4, RP11-576N17.3, RP11-382B18.5, RP3-465N24.5, RP11-611O2.3, TEX12, ALG10, RP11-727A23.1, TSSK2, RP11-23J9.6, RP11-342A23.1, CH17-478G19.2, RP11-741G21.1, MED28P7, RP11-157L3.6, RP11-15B24.3, RP13-210D15.9, RP11-119D9.4, LA16C-306E5.2,
RP11-407P15.1, RPL13P6, RP11-508N22.9, PPP1R2P2, SMG1P6, HNRNPCP2, RP11-613H2.1, MTHFD1L, CREB1, CTD-2666L21.1, CTD-2547E10.6, RPS21P4, RP4-614O4.11, CATSPERZ, FAM91A1, WASHC2EP, RP11-574E24.3, MMRN2, AC005779.2, PFN1P3, RRN3P2, EPB41L3, RPL13AP25, DDN, RP11-403I13.9,
RPL23AP81, RP11-478C6.2, RP11-143H17.1, RBBP4P2, CTC-490E21.12, RP5-937E21.8, AC018804.6, BMS1P21, RP11-206L10.8, TMED7-TICAM2, SPDYE12, TRGV1, PTP4A1P6, SPINK7, WASHC2FP, RP11-403I13.4, RP11-475I24.9, ZNF705EP, SCGB1A1, BMS1P3, RP11-343C2.9, RP11-214K3.25, RP11-605P22.1, HSFY2, BP-2171C21.2,
CLEC20A, RP11-84A14.6, RP11-1281K21.2, FAM25A, AC007228.8, AC007389.1, CCPG1, CCDC150P1, SPAAR, AC010547.9, XX-FW81066F1.2, CCDC179, RP11-690I21.3, HCG22, YTHDF3, DNAAF4, RP11-885B4.2, RP11-343C2.7, RP11-73B2.6, LINC00674, RP11-236F9.2, RP11-1277A3.2, PCBP2, OR2A1, ERICH6,
BHLHE23, ST13P5, CLCA4, IMPA1P1, MBLAC1, LRRC63, FOXC1, HNRNPA1P62, SLC30A5, RP11-834C11.7, MRPS6P2, CLCP1, GET1P1, BMS1P22, RP11-104G3.2, RP11-145E5.5, RP11-69H7.2, ZFAT, OR5AK1P, RP11-128B16.5, NUS1P2, CALML3, RP11-248C1.3, CTD-2285G11.1, OBI1,
ZNF845, FAM91A3P, RPL23AP18, AC156455.2, HOXA1, SIGLEC22P, ACVRL1, OR10J8P, TSSK1B, MRPL35P3, CHRNA5, RP13-210D15.4, EIF4ENIF1, LDHAL6B, ADSS2, API5P2, DISC1, FBP2, IQSEC3, HMGN2P38, AP002884.2, RP11-10G12.2, ULBP2, RP11-123K3.4, BMS1P7
